ZNF322 (zinc finger protein 322)
Homo sapiens, ChEA3 tissue library, circulatory

Content: genes co-expressed with the factor in samples of this tissue

Co-expressed genes (300):
MAN1A2, ZMYM4, CEP120, VPS41, ZFP62, ZMYND11, USO1, LCA5, LRP6, TRAPPC11, APPBP2, BTAF1, RHOT1, CHM, COG5, EIF4B, SKIC3, ZNF449, CPD, ZNF510, ZNF148, TTC3, GABPA, ZFYVE9, ADAM10,
PPP4R3B, MFN1, MIB1, LTN1, STAG1, MSH3, TBCEL, DCUN1D4, SMAD5, OXR1, ETAA1, ZNF879, SLC30A9, PPP4R2, PRKD3, WDR89, ANKRD13C, ZSCAN26, ZNF841, ZNF140, RNF170, HLTF, FXR1, ZNF12, BBX,
CAMSAP2, ELP2, KDM5A, WDR11, DDHD2, IBTK, ZNF112, CALHM5, ZNF354C, CSDE1, ZNF616, EIF3E, ZNF189, MIA3, CCPG1, BIVM-ERCC5, METTL15, ATP11C, TPR, IDE, ZNF518B, SOCS6, SLC39A10, DPY19L4, ZSCAN29,
SMARCAD1, ANKRD26, AC026348.1, ZNF25, BCAT1, ZRANB1, ATF2, BBS10, TOP2B, UEVLD, KIF5B, CREB1, SEL1L, ZZZ3, POT1, CHD6, AKT3, CCNT1, HECTD1, COG6, PIBF1, CUL5, GIGYF2, RYK, GOPC,
TCAF1, IFT80, SCRN3, RAB30, ERCC6L2, RGPD8, WDR5B, DNAJC10, TASOR, SBNO1, MBNL2, BPNT2, ZNF84, ATMIN, DESI2, TM9SF3, RIC1, SRPK2, ANKIB1, INTS8, DHX40, SF3B1, IMPACT, FHIP2A, DPP8,
NIN, ARHGAP21, ZDBF2, AGGF1, SMC6, UBE3A, ZNF606, RAB6A, ZBED6, UFL1, STXBP5, HCFC2, TMX3, ARHGAP12, KIAA1143, VEZT, TM9SF2, IFT70A, BBS12, PRKAR1A, ZBTB1, MLH3, STAM2, ZBTB41, CPSF2,
ADAMTS6, ZEB1, ZNF221, PTPN11, TMEM263, PRKAA1, SPIN3, PHF3, SUCO, ZFP28, WDR19, MSANTD4, TNKS, CCNG1, RMP64, SCAMP1, XPOT, APPL1, TBC1D23, CAND1, CLCN3, CSNK1A1, APLF, WWC2, RBM27,
VPS54, EIF4A2, BTBD1, SERINC1, ASB7, MED23, KLHDC2, ANKRA2, ATP7A, RRM2B, REST, ZNF627, ZBTB6, TRIP11, LMAN1, DENND4C, RBFOX2, RABEP1, DYM, KLHL9, TTC21B, CEP57, ACAD11, SCYL2, SEC23A,
UBR2, PPP1R12A, PJA2, ZNF146, COPB2, ZC3H11A, DIS3, DDX50, UGGT2, RP11-611O2.3, ZNF614, RABGAP1, ITGAV, RALBP1, RC3H2, EMC2, PRPF18, DZIP1, KIF27, SRGAP2C, CFAP97, SLC44A1, ZNF227, ZNF501, TMED10,
APC, PSEN1, RPS6KC1, AL109923.1, KLHDC10, FBXL3, MAP2K4, ZNF770, ARMCX3, GFPT1, VIRMA, SLC33A1, TP53BP1, MAP3K7, ERBIN, RAB3GAP2, EXOC5, GLS, TTC23, KDM5B, RASSF8, EFR3A, ZNF260, USP32, UBA5,
SAR1A, ARFIP1, CDK13, ZKSCAN1, ZFR, SNX4, POLR2M, SP3, IL6ST, C10orf53, ATP7B, SEC31A, SLC30A5, TRIQK, SMARCA1, ARB2A, SECISBP2L, PCM1, ZBTB11, LARS1, FNDC3B, DCAF6, PEX1, MAP4K3, LACC1,
PCMTD1, SPATA7, ECPAS, SLC25A46, TRAPPC8, PIK3C2A, ZSCAN23, TTC17, EIF2S3, PRPF39, BNIP2, EXOC1, SCARB2, TUT7, ZFP90, FSBP, TBC1D12, ZNF24, NCOA3, EIF2A, NSFP1, ARFGEF1, IFT38, ZNF248, TMEM47
